microRNA set: GO0060216 definitive hemopoiesis
Species: Mus musculus
Database: miEAA, miRWalk GO mature

microRNAs (22):
- mmu-let-7b-5p
- mmu-miR-181a-5p
- mmu-miR-19b-3p
- mmu-miR-30c-5p
- mmu-miR-301b-3p
- mmu-miR-24-3p
- mmu-let-7a-5p
- mmu-miR-126a-3p
- mmu-miR-27b-3p
- mmu-miR-324-3p
- mmu-miR-140-5p
- mmu-miR-34b-5p
- mmu-miR-145a-5p
- mmu-miR-199a-3p
- mmu-miR-27a-3p
- mmu-miR-9-5p
- mmu-miR-340-5p
- mmu-miR-18a-5p
- mmu-miR-34a-5p
- mmu-miR-93-5p
- mmu-miR-125b-5p
- mmu-miR-126a-5p
